Organism: Rattus norvegicus
Source: Rat Genome Database disease ontology annotations
Evidence codes: ISO sequence orthology; ISS sequence or structural similarity

Genes annotated directly (45):
- Csrp3 (cysteine and glycine rich protein 3): ISO from ClinVar PMID:12642359; ISO from ClinVar PMID:16352453
- Scn5a (sodium voltage-gated channel alpha subunit 5): ISO from ClinVar PMID:10690282; ISO from ClinVar PMID:11823453
- Myl3 (myosin light chain 3): ISO from ClinVar PMID:11174330; ISO from ClinVar PMID:24033266
- Lmna (lamin A/C): ISO from ClinVar PMID:10580070; ISO from ClinVar PMID:12057196
- Tnni3 (troponin I3, cardiac type): ISO from ClinVar PMID:10098965; ISO from ClinVar PMID:11735257
- Tnnt2 (troponin T2, cardiac type): ISO from ClinVar PMID:10085122; ISO from ClinVar PMID:11560853
- Gla (galactosidase, alpha): ISO from ClinVar PMID:11668641
- Mypn (myopalladin): ISO from ClinVar PMID:25741868
- Mylk2 (myosin light chain kinase 2): ISO from CTD; ISO from OMIM; ISO from ClinVar PMID:11733062
- Tpm1 (tropomyosin 1): ISO from ClinVar PMID:10400910
- Vcl (vinculin): ISO from ClinVar PMID:11815424
- Cacna1c (calcium voltage-gated channel subunit alpha1 C): ISO from ClinVar PMID:25741868
- Actn2 (actinin alpha 2): ISO from ClinVar PMID:14567970; ISO from ClinVar PMID:16199547
- Taf10 (TATA-box binding protein associated factor 10): ISO from ClinVar PMID:25741868
- Bag3 (BAG cochaperone 3): ISO from ClinVar PMID:25741868
- Actc1 (actin, alpha, cardiac muscle 1): ISO from ClinVar PMID:10966831
- Dsg2 (desmoglein 2): ISO from ClinVar PMID:17105751
- Oxtr (oxytocin receptor): ISO from ClinVar PMID:09536092
- Tcap (titin-cap): ISO from ClinVar PMID:10655062
- Prkag2 (protein kinase AMP-activated non-catalytic subunit gamma 2): ISO from ClinVar PMID:10355918; ISO from ClinVar PMID:25741868
- Jup (junction plakoglobin): ISO from ClinVar PMID:21859740
- Ilk (integrin-linked kinase): ISO from ClinVar PMID:24033266
- Ldb3 (LIM domain binding 3): ISO from ClinVar PMID:28492532
- Myh7b (myosin heavy chain 7B): ISO from ClinVar
- Mybpc3 (myosin binding protein C3): ISO from ClinVar PMID:10024348; ISO from ClinVar PMID:10521296; ISO from ClinVar PMID:11499718; 9 more
- Myl2 (myosin light chain 2): ISO from ClinVar PMID:08673105
- Cav3 (caveolin 3): ISO from CTD; ISO from OMIM; ISO from ClinVar PMID:09536092
- Ryr2 (ryanodine receptor 2): ISO from ClinVar PMID:12459180
- Calr3 (calreticulin 3): ISO from ClinVar PMID:16199547
- Dsp (desmoplakin): ISO from ClinVar PMID:18632414
- Lztr1 (leucine zipper like post translational regulator 1): ISO from ClinVar PMID:24362817
- Jph2 (junctophilin 2): ISO from ClinVar
- Ankrd1 (ankyrin repeat domain 1): ISO from ClinVar PMID:16199547
- Ttn (titin): ISO from ClinVar PMID:18414213; ISO from ClinVar PMID:23396983; ISO from ClinVar PMID:25741868
- Lama4 (laminin subunit alpha 4): ISO from ClinVar PMID:24033266
- Nexn (nexilin (F actin binding protein)): ISO from ClinVar PMID:25741868
- Raf1 (Raf-1 proto-oncogene, serine/threonine kinase): ISO from ClinVar PMID:17603482
- Pgap3 (post-GPI attachment to proteins phospholipase 3): ISO from ClinVar PMID:25741868
- Mir208b (microRNA 208b): ISO from ClinVar PMID:25741868
- Ttr (transthyretin): ISO from ClinVar PMID:1355416
- Fhl1 (four and a half LIM domains 1): ISO from ClinVar
- Myh6 (myosin heavy chain 6): ISO from CTD; ISO from ClinVar PMID:11815426; ISS from MouseDO
- Myh7 (myosin heavy chain 7): ISO from CTD; ISO from OMIM; ISO from ClinVar PMID:10024460; 34 more
- Obscn (obscurin, cytoskeletal calmodulin and titin-interacting RhoGEF): ISO from ClinVar PMID:25741868
- Pkp2 (plakophilin 2): ISO from ClinVar PMID:19955750

Disease: hypertrophic cardiomyopathy 1
A familial hypertrophic cardiomyopathy that has material basis in heterozygous mutation in the MYH7 gene on chromosome 14q12.
Identifier: DOID:0110307
Synonyms: ASH; asymmetric septal hypertrophy; cardiomyopathy, familial hypertrophic 1; CARDIOMYOPATHY, HYPERTROPHIC, MIDVENTRICULAR, DIGENIC; CMH; CMH1
Parent terms: is a familial hypertrophic cardiomyopathy
